# NPTX1

Organism: Homo sapiens
Source: Harmonizome dataset Pathway Commons Protein-Protein Interactions
Set type: interacting protein
Association: protein-protein associations from low-throughput or high-throughput protein-protein interaction data
Measurement: association by data aggregation

neuronal pentraxin I. NPTX1 is a member of the neuronal pentraxin gene family. Neuronal pentraxin 1 is similar to the rat NP1 gene which encodes a binding protein for the snake venom toxin taipoxin. Human NPTX1 mRNA is exclusively localized to the nervous system. [provided by RefSeq, Jul 2008] (NCBI Entrez Gene Database, 4884)

Genes (11):
- ELAVL1 (ELAV like RNA binding protein 1)
- NADK2 (NAD kinase 2, mitochondrial)
- NIT2 (nitrilase family member 2)
- NPTX2 (neuronal pentraxin 2)
- NPTXR (neuronal pentraxin receptor)
- OPA1 (OPA1 mitochondrial dynamin like GTPase)
- PLXNA1 (plexin A1)
- RCN2 (reticulocalbin 2)
- SUMO1 (small ubiquitin like modifier 1)
- TCOF1 (treacle ribosome biogenesis factor 1)
- UBC (ubiquitin C)

Link: http://www.ncbi.nlm.nih.gov/gene/4884
